Organism: Homo sapiens
Source: Gene Ontology annotations
Aspect: molecular function
Evidence codes: IBA biological aspect of ancestor; IDA direct assay; IEA electronic annotation; IMP mutant phenotype; TAS traceable author statement

Genes annotated directly (3):
- GHRHR: enables, IMP PMID:7680413; IBA; IEA
- GHSR: enables, IDA PMID:10604470; IDA PMID:8688086; IEA
- TAPT1 (transmembrane anterior posterior transformation 1): enables, TAS PMID:10640539

GO term: growth hormone-releasing hormone receptor activity
Combining with growth hormone-releasing hormone to initiate a change in cell activity.
Identifier: GO:0016520
Parent terms: is a G protein-coupled receptor activity
